microRNA set: HUWE1
Species: Homo sapiens
Database: miEAA, NPInter mature

microRNAs (70):
hsa-miR-410-3p, hsa-miR-1237-3p, hsa-miR-548c-3p, hsa-miR-548n, hsa-miR-374a-3p, hsa-miR-3120-3p, hsa-miR-514b-3p, hsa-miR-4259, hsa-miR-29b-2-5p, hsa-miR-339-3p, hsa-miR-26b-3p, hsa-miR-500b-5p, hsa-miR-125b-2-3p, hsa-miR-548p, hsa-miR-125b-5p, hsa-miR-93-3p, hsa-miR-1197, hsa-miR-555, hsa-miR-493-5p, hsa-miR-28-3p, hsa-miR-613, hsa-miR-498-5p, hsa-miR-1248, hsa-miR-548m, hsa-miR-380-3p,
hsa-miR-107, hsa-miR-193b-3p, hsa-miR-106b-3p, hsa-miR-1208, hsa-miR-374b-3p, hsa-miR-146a-3p, hsa-miR-1305, hsa-miR-181b-3p, hsa-miR-26a-2-3p, hsa-miR-500a-3p, hsa-miR-877-3p, hsa-miR-545-3p, hsa-miR-1226-3p, hsa-miR-1231, hsa-miR-454-3p, hsa-miR-186-3p, hsa-miR-1302, hsa-miR-362-5p, hsa-miR-34a-3p, hsa-miR-3065-3p, hsa-miR-7-2-3p, hsa-miR-513c-5p, hsa-miR-17-3p, hsa-miR-1297, hsa-miR-589-3p,
hsa-miR-3147, hsa-miR-149-3p, hsa-miR-1324, hsa-miR-324-3p, hsa-miR-4298, hsa-miR-361-3p, hsa-miR-103a-2-5p, hsa-miR-30c-2-3p, hsa-miR-7-1-3p, hsa-miR-370-3p, hsa-miR-660-3p, hsa-miR-4307, hsa-miR-548l, hsa-miR-3122, hsa-miR-568, hsa-miR-92a-1-5p, hsa-miR-590-3p, hsa-miR-33a-3p, hsa-miR-495-3p, hsa-miR-1264
